Pain, Postoperative
Homo sapiens, Harmonizome dataset HuGE Navigator Gene-Phenotype Associations

Set type: phenotype
Association: gene-phenotype associations by automated GWAS curation
Measurement: genetic association by text-mining

Genes (48):
- ABCB1 (ATP binding cassette subfamily B member 1)
- POU2F1 (POU class 2 homeobox 1)
- HLA-DQB1 (major histocompatibility complex, class II, DQ beta 1)
- CYP3A5 (cytochrome P450 family 3 subfamily A member 5)
- STAT6 (signal transducer and activator of transcription 6)
- IL6 (interleukin 6)
- HTR2A (5-hydroxytryptamine receptor 2A)
- NTRK1 (neurotrophic receptor tyrosine kinase 1)
- IL1R2 (interleukin 1 receptor type 2)
- TAC1 (tachykinin precursor 1)
- ZNF429 (zinc finger protein 429)
- SLC6A2 (solute carrier family 6 member 2)
- SCN9A (sodium voltage-gated channel alpha subunit 9)
- ADRA1A (adrenoceptor alpha 1A)
- UGT2B7 (UDP glucuronosyltransferase family 2 member B7)
- ACE (angiotensin I converting enzyme)
- IL10 (interleukin 10)
- UGT1A8 (UDP glucuronosyltransferase family 1 member A8)
- TGFB1 (transforming growth factor beta 1)
- PTGS2 (prostaglandin-endoperoxide synthase 2)
- NPY (neuropeptide Y)
- OPRM1 (opioid receptor mu 1)
- POMC (proopiomelanocortin)
- MORC1 (MORC family CW-type zinc finger 1)
- ADRB1 (adrenoceptor beta 1)
- IL1RN (interleukin 1 receptor antagonist)
- ARRB2 (arrestin beta 2)
- TNF (tumor necrosis factor)
- HTR1A (5-hydroxytryptamine receptor 1A)
- CYP2D6 (cytochrome P450 family 2 subfamily D member 6 (gene/pseudogene))
- COMT (catechol-O-methyltransferase)
- IL1A (interleukin 1 alpha)
- TNFRSF8 (TNF receptor superfamily member 8)
- CALCA (calcitonin related polypeptide alpha)
- ADRB2 (adrenoceptor beta 2)
- MC1R (melanocortin 1 receptor)
- PTGS1 (prostaglandin-endoperoxide synthase 1)
- DRD4 (dopamine receptor D4)
- TRPV1 (transient receptor potential cation channel subfamily V member 1)
- SLC6A4 (solute carrier family 6 member 4)
- HTR2B (5-hydroxytryptamine receptor 2B)
- MAOB (monoamine oxidase B)
- TACR1 (tachykinin receptor 1)
- HLA-DRB1 (major histocompatibility complex, class II, DR beta 1)
- CYP3A4 (cytochrome P450 family 3 subfamily A member 4)
- IL1B (interleukin 1 beta)
- GCH1 (GTP cyclohydrolase 1)
- MAOA (monoamine oxidase A)
